MicroRNAs in cancer
Rattus norvegicus, miEAA, KEGG mature

microRNAs (79):
- rno-miR-26a-5p
- rno-miR-200a-3p
- rno-miR-141-3p
- rno-let-7i-5p
- rno-miR-320-3p
- rno-let-7c-5p
- rno-miR-192-5p
- rno-miR-125b-5p
- rno-miR-24-3p
- rno-miR-215
- rno-miR-499-5p
- rno-miR-351-5p
- rno-miR-200b-3p
- rno-miR-140-5p
- rno-miR-125a-5p
- rno-miR-664-3p
- rno-miR-34a-3p
- rno-miR-676
- rno-miR-185-5p
- rno-miR-450a-5p
- rno-miR-26b-5p
- rno-miR-378a-5p
- rno-miR-30c-5p
- rno-miR-200c-3p
- rno-miR-29b-3p
- rno-miR-181a-5p
- rno-miR-17-5p
- rno-miR-30b-5p
- rno-miR-98-5p
- rno-miR-293-5p
- rno-miR-139-5p
- rno-miR-203a-3p
- rno-miR-382-5p
- rno-miR-363-3p
- rno-let-7d-5p
- rno-miR-223-3p
- rno-miR-18a-5p
- rno-miR-290
- rno-miR-29c-3p
- rno-miR-92a-3p
- rno-miR-133a-5p
- rno-miR-429
- rno-miR-93-5p
- rno-miR-34a-5p
- rno-miR-216a-5p
- rno-miR-150-5p
- rno-miR-99a-5p
- rno-miR-1-3p
- rno-miR-30c-1-3p
- rno-miR-338-3p
- rno-miR-144-3p
- rno-miR-384-5p
- rno-miR-212-3p
- rno-let-7e-5p
- rno-miR-128-3p
- rno-miR-221-3p
- rno-miR-124-3p
- rno-miR-106b-5p
- rno-miR-146a-5p
- rno-miR-29a-3p
- rno-miR-129-5p
- rno-miR-494-3p
- rno-miR-21-5p
- rno-miR-132-3p
- rno-let-7d-3p
- rno-miR-19b-3p
- rno-miR-21-3p
- rno-let-7b-5p
- rno-let-7a-5p
- rno-miR-16-5p
- rno-miR-15b-5p
- rno-miR-322-5p
- rno-miR-143-3p
- rno-miR-29b-1-5p
- rno-miR-30a-5p
- rno-miR-199a-5p
- rno-miR-222-3p
- rno-miR-9a-5p
- rno-miR-138-5p
